Set: Transcriptional Regulation By RUNX1 R-HSA-8878171
Species: Homo sapiens
Database: Enrichr library Reactome 2022
Set type: genes taking part in a curated pathway
Resource: https://reactome.org/download-data

Genes (204):
OCLN, PSMA6, TNRC6A, H2AZ2, CCND1, CSF2, RING1, PSMD13, H2BC11, PSMA3, GATA2, H2AC19, SERPINB13, PSMD10, PSMA4, KCTD6, H3C7, CTSL, MNAT1, ESR1, SMARCE1, H2BC21, PSMB8, PSMA2, PSMA5,
KMT2D, H2AC7, CTSV, SMARCA2, H2AX, SOCS3, NFATC2, PSME3, CBFB, PCGF5, H2BC12, HDAC1, PSMD7, SPI1, H2BC5, PSMB4, CCND3, PSMB2, PSMD4, PSMC6, PSME2, PSMC1, PHC2, PSMB11, ARID1B,
H2AC14, IL2RA, KMT2E, SRC, GP1BA, SMARCD3, H2BC15, CSNK2B, SMARCC2, PSMD14, PML, MYL9, UBA52, PHC3, CTLA4, TCF7L1, SMARCC1, TNRC6B, KMT2B, SETD1A, SOCS4, CCND2, TJP1, DPY30, WDR5,
ELOF1, H2AC6, ABL1, RUNX2, CBX2, PSME1, HIPK2, AGO1, PSMA7, PSMB7, RYBP, PSMD11, LIFR, YAF2, YAP1, TAL1, SIN3B, UBB, RUNX1, PSMA8, PSMB1, GPAM, THBS1, ARID2, ASH2L,
H2AC20, H2BC1, PAX5, TNRC6C, PSMB10, CBX6, NR4A3, H2BC3, AGO3, ELF2, PBRM1, LMO2, PF4, CTSK, H2BC4, H2AZ1, PSMD5, PSMC5, FOXP3, KAT2B, H2BC9, H2BC13, SCMH1, RNF2, CLDN5,
H2BC12L, PSMA1, KMT2A, GATA3, LMO1, PSMD2, CBX4, SMARCB1, LDB2, PRKCB, IL3, RSPO3, RPS27A, IFNG, CR1, SMARCD1, SIN3A, PSMD6, PSMB9, CSNK2A2, IL2, SMARCA4, MOV10, PSMD3, H2AC4,
H2BC17, TNFRSF18, H2AB1, TP73, RBBP5, AXIN1, PSMF1, ZFPM1, CBX8, EP300, CREBBP, AGO4, KMT2C, COMMD3-BMI1, PSMB3, H2AJ, PSME4, SETD1B, PSMC2, GATA1, ITCH, CDK7, ARID1A, SMARCD2, AGO2,
PRMT1, PTPN11, H3C13, LGALS3, TCF12, H3-3B, PSMC3, PSMD9, PHC1, PSMD12, H2BC26, NFE2, H2BC14, ITGA2B, ACTL6A, CDK6, PRMT6, BLK, H4C15, PRKCQ, UBC, ACTL6B, PSMB6, PSMD8, CCNH,
PSMB5, MYB, SEM1, PSMC4
